GO term: phosphatidylinositol acyl-chain remodeling
Species: Mus musculus
Database: Gene Ontology annotations
Description: Remodeling the acyl chains of phosphatidylinositol, through sequential deacylation and re-acylation reactions, to generate phosphatidylinositol containing different types of fatty acid acyl chains.
Identifier: GO:0036149
Synonyms: phosphatidylinositol acyl-chain remodelling
Parent terms: is a phosphatidylinositol metabolic process
Aspect: biological process
Evidence codes: IBA biological aspect of ancestor; IEA electronic annotation; IMP mutant phenotype; ISO sequence orthology; ISS sequence or structural similarity

Genes annotated directly (4):
- Lpgat1 (lysophosphatidylglycerol acyltransferase 1): involved in, IBA
- Mboat7 (membrane bound O-acyltransferase domain containing 7): involved in, IMP PMID:32253259; ISS; IEA; ISO
- Agpat5 (1-acylglycerol-3-phosphate O-acyltransferase 5): involved in, IBA
- Lclat1 (lysocardiolipin acyltransferase 1): involved in, IBA
